Organism: Homo sapiens
Source: Harmonizome dataset PFOCR Pathway Figure Associations 2024
Set type: pathway
Association: protein-pathway associations extracted from figures in published literature
Measurement: association by literature curation

Genes (8):
- CXCL12 (C-X-C motif chemokine ligand 12)
- CXCR4 (C-X-C motif chemokine receptor 4)
- IL10 (interleukin 10)
- IL6 (interleukin 6)
- IL6ST (interleukin 6 cytokine family signal transducer)
- MT-CO2 (mitochondrially encoded cytochrome c oxidase II)
- STAT3 (signal transducer and activator of transcription 3)
- TNF (tumor necrosis factor)

Gene list: PMC3140053__F1
Genetic Polymorphisms in Inflammation Pathway Genes and Prostate Cancer Risk (Pathway Figure Optical Character Recognition, )
Study: PMC3140053
Link: https://pfocr.wikipathways.org/figures/PMC3140053__F1.html
